Organism: Homo sapiens
Source: ChEA3 tissue library, hematopoietic
Content: genes co-expressed with the factor in samples of this tissue

Co-expressed genes (300):
GS1-388B5.5, RP11-622C24.1, BRWD1P1, AC069513.1, PRMT6, TRA2A, GUCY1A1, KLHL24, RP13-104F24.1, TM7SF2, RTN3P1, AC073310.4, STYX, ADNP, VPS54, KPNA3, MUC4, ZNF136, RP11-333E13.2, FNDC5, RP11-140C5.3, RP11-561B11.2, DBX2, HERC2P9, OPN1MW,
RP11-798K23.3, RBM5, NIFK, AQP5, PI4K2B, TEKTIP1, CD59, RHOH, XRCC6P5, EIF1P6, ART2P, RP11-1277A3.2, TAS2R20, LENG1, C18orf63, TRMT10A, FAM133DP, CRIP1P2, KMT5B, ZNF577, RP11-1E1.2, FNDC9, NIFKP2, PPHLN1, RRN3P3,
CDK12, SLC11A2, POF1B, NIFKP6, RP3-468K18.7, RP11-646J21.7, DDX41, XRCC6P2, AC091633.2, AKNAD1, XRCC6P1, GALNT12, OCRL, ZBTB25, ANKLE2, CAGE1, NAP1L4P1, ZNF417, CRIPAK, GOLM2, CCDC17, YES1P1, TIMM10B, RIC1, FCRL4,
CHMP3, RGPD1, WDR5B, PIGK, OR2X1P, RUBCNL, EVL, GRIPAP1, COA5, AQP6, ZFTA, MTCO2P11, ARIH1, HAUS1P2, C2orf69, RP11-667M19.4, USP40, PUF60, ADRB3, CALHM6, MTND2P15, HMGN1P20, CDC42P6, TMCO2, BX842568.4,
RP11-577H5.5, RPL7P32, TSSK3, PHF14, TEAD3, CH17-60O17.6, PMCH, TMEM50A, RP11-804F13.2, LEFTY1, PXDNL, PAXIP1, FAM197Y3, KIF20B, GRM4, RP4-800M22.1, SMAD1, THAP2, TMEM138, PAPOLA, ACBD3, CHP1, CCDC107, HNRNPH1, SLC13A1,
PYGM, PCF11, CRACR2B, STRIP1, KIAA1191, RP11-12J10.3, UBE2D3, RP5-854E16.2, HAUS1, NAF1, HMGB3P30, CFAP20DC, RP11-216L13.16, CTD-2576F9.1, IGFL2, RP11-777B9.4, SYNE4, RP11-552F3.12, HMGN1P35, XRCC6, IGHV3-32, LPAR5, EBF2, RP11-123C21.2, H4C10P,
CELSR2, CTD-2244C20.1, TBX19, RP11-359B20.1, RP11-530N7.2, XXYAC-YM21GA2.1, F2R, RP11-332O19.2, C10orf71, CRYBG1, HMGB3P26, INVS, FAM229A, CNR2, FBXO3, PSMA6P1, MAPK11, RPS17P8, PCDHB13, LDLRAD1, WNT7A, JOSD1, COX6B2, TMOD3, MTND4P34,
PABPC3, CEP128, DAZ4, RFX4, TARDBPP2, SENP6, IFRD1, RGS13, TANC1, RP11-810K23.10, CCZ1, ERI1, RGP1, IGHV3-29, RAB18, CENPF, WBP11P1, VPREB3, CHRDL2, LCN6, NPPC, RP11-419M24.5, SLC12A7, ZNF101, CUL5,
MAP3K14, NFRKB, GALNT9, RPS15AP32, GKAP1, YTHDF1, AC104698.2, GLYR1, PEX19, GUCY2EP, NLRP5, RNF139, ZNF692, SFPQ, RP11-553E24.1, USP48, CTB-50L17.14, PRKCA, DEPDC1, HMGN1P17, CCDC174, HIGD1AP1, RP11-438N5.2, EIF2AK3, FAM171B,
GALNT16, ZNF800, DAP3, MRI1, TENT4B, RAB33B, OR7E55P, SNAPC4, RP1-4G17.5, PNISR, OAT, RNASE10, PSMA6P4, SNX2, AC009517.2, SMIM31, XRCC6P4, TCEAL8, USP33, ZNG1F, ZNF441, SNRPCP14, POU6F1, RP11-443I9.1, RP11-548K12.5,
WNK4, UPK1B, DEDD, AC005086.2, KIF3A, CEP120, KCTD11, LUZP1, SEPTIN7P3, MUC20, ASPM, NAV1, FNDC3A, GBP4, RP3-347M6.2, YPEL3, APOA2, SLC35E2B, SAP25, DYDC1, RPL30P2, CCNB3P1, SLC44A2, RPL13AP5, TRBV4-1,
HTR7P1, PTGR2, EEF1A1P30, RP11-864J10.2, PIDD1, ARL6IP1P3, TNKS2, HMGB1P18, ART3, PDE4D, RP11-648O15.1, ALDH7A1P4, RBMXP1, PPIL4, NPM1P13, NYX, RPS20P1, REPIN1, RP11-61L23.2, MKRN9P, NLRP14, KCNH1, RP11-807H22.5, ABCA1, AC074141.1

Transcription factor: ZNF92 (zinc finger protein 92)
